Organism: Drosophila melanogaster
Source: Alliance of Genome Resources disease annotations
Evidence codes: IEA electronic annotation

Associated genes (2):
- stol (stolid): implicated via orthology, IEA based on CACNA2D1 (Hsa)
- Ca-Ma2d (Ca[2+] channel Muscle-specific alpha2/delta subunit): implicated via orthology, IEA based on CACNA2D1 (Hsa)

Disease: developmental and epileptic encephalopathy 110
A developmental and epileptic encephalopathy characterized by profound global developmental delay and hypotonia apparent in infancy followed by onset of seizures in the first months or years of life that has material basis in homozygous or compound heterozygous mutation in the CACNA2D1 gene on chromosome 7q21.
Identifier: DOID:0070395
Synonyms: CACNA2D1-RELATED CONDITION; DEE110; early infantile epileptic encephalopathy 110
Parent terms: is a autosomal recessive disease; is a developmental and epileptic encephalopathy
